# congenital disorder of glycosylation, type iit

Organism: Homo sapiens
Source: GenCC gene-disease validity submissions

Genes (1):
- GALNT2 (polypeptide N-acetylgalactosaminyltransferase 2): strong (autosomal recessive, Ambry Genetics); strong (autosomal recessive, ClinGen) PMID:22152306 PMID:27508872; strong (autosomal recessive, Labcorp Genetics (formerly Invitae)) PMID:31191205 PMID:32293671

Identifier: MONDO:0030043
